# mmu-miR-702-3p

Organism: Mus musculus
Source: RegNetwork

Targets (212):
Tmem158, AI661453, Vps37d, Sec14l2, Pygb, Pou5f1, Bmf, Rai2, Vwce, Zmiz2, Zmat2, Padi1, Tmem151a, Clstn3, Fuz, Bak1, Myog, Tubg1, Mybpc1, Vamp8, Sphk2, Adissp, Rab15, Egflam, Ptk7,
Arrdc4, Hspa5, Snx17, Dync1li2, Ppp1r16b, Zw10, Myoz1, Furin, Rnf5, Elfn2, Pag1, Lin28a, Rell2, Srebf2, Stxbp5, Zfyve27, Cyth1, Nfkbil1, Rpusd4, Shisa6, Astn2, Creld1, Trappc3, Cacnb3, Ivl,
Cd82, Yap1, Lrp5, Kpna6, Clptm1, Ntrk1, Rspo2, Ca7, Txnrd1, Cd248, Actr2, Adgrl1, Taok2, Plekho2, Col6a3, Gsk3a, Rtl3, Man2a1, Lypla2, Nr4a1, Jph4, Itga2b, Arid4b, Ubald1, Adcy1,
Kat7, Shmt2, Lmnb1, Chst2, Atn1, Plcb3, Izumo1, Myo18a, Npnt, Plek2, Hic1, Zfp652, Sfxn5, Ubxn7, Mta1, Mapk10, Mup21, Garem1, Atf6b, Sema4c, Khdrbs1, Angpt2, Fosb, Fam241b, Zfp275,
Bcl9l, Kmt5b, Pecam1, Avpi1, Cyp4f39, Samd4b, Acvr1, Bltp2, Fgd1, Crtc2, Arhgef10l, Chac1, Pecr, Fcsk, Cyb561d1, Ets1, Pex5, Abr, Prx, Ndn, Nsg2, Stxbp1, Mras, Dusp13, Ntm,
Trim3, Dtx1, Map3k9, Srf, Col12a1, Col11a2, Oaz2, Cnot12, Nipsnap2, Kif1c, Nlgn1, Atp6v1e2, Ctnnb1, Pkm, Polr1a, Tamalin, Tmem231, Kmt2b, Ubtd1, B3gnt1, Zfp318, Tsc22d3, Pax1, Cog2, Dnajb2,
Actn1, Alg8, Spr, Lbp, Zfhx2, Zfp827, Rtn4, Ube2o, Stk11, Cdkn1a, Arhgef40, Mindy4, Pelo, Smim41, Hoxd1, Rnf169, Snx31, Src, Nsmf, Ceacam13, Col26a1, Pcnx3, Brpf1, Plet1, Tmem35a,
Sncb, Emp1, Eif2b5, Arnt, Mageh1, Slc33a1, Onecut2, Pde4dip, Prkag1, Dmbx1, Fbrs, Foxo6, Ier2, Calb2, Map3k10, Skida1, Inhbe, Ece2, Vdac1, Kcnc1, Lrrc20, Prrc2a, Sptbn4, Pygm, Asic4,
C2cd4c, E2f1, Mon1b, Nsg1, Gstm7, Rac3, Rusc1, Ptprd, Gripap1, Chd8, Arfgef2, Dio3
